# RCOR2

Organism: Homo sapiens
Source: Enrichr library Enrichr Submissions TF-Gene Coocurrence
Set type: genes that most often occur with a transcription factor in gene lists submitted by users
Resource: http://amp.pharm.mssm.edu/Enrichr

Genes (299):
ENAH, CHD6, PIMREG, LMNB1, ALPL, MEX3A, CHD7, BAMBI, RGS16, BUB1B, PXDN, HMGA1, BUB1, BNIP3, CLU, RGMA, ATF3, TINAGL1, DPYSL3, TUBB2B, TRIP13, CKB, SEMA7A, NR2F1, ETV5,
SLC38A1, MCM3, CORO2B, EZH2, NREP, KIFC1, CDCA8, RCC2, HJURP, CITED2, CAMK2N1, CREB3L1, ANK1, CDKN1A, LRIG1, SPP1, PSAT1, CCND2, MRC2, HOOK1, UNC5B, ETV4, MARCKSL1, MACROH2A2, SOX4,
FOS, ASNS, KIF11, SMIM29, COL5A1, PTCH1, ODC1, FGFR1, CDC6, AURKB, PREX1, JARID2, HHAT, ALDOA, CENPM, DUSP4, VCAN, ANGPTL4, UHRF1, SGK1, TK1, SOX12, IMPA2, FGFR3, CHEK2,
LTBP4, IGFBP4, VANGL2, ENC1, NES, DLC1, SOX11, SBK1, H1-0, GPI, PTPRF, E2F1, CKS2, EXO1, EPHB3, FXYD6, ID1, MSI1, POLR1B, CXCR4, KCNH2, MCM5, CENPF, NT5DC2, CRMP1,
CCNA2, GTSE1, FOSL2, STMN1, RAD54L, NASP, POLR1G, AIF1L, NDRG1, TXNIP, NNAT, CDCA3, JUN, FZD2, VSIG2, BCL11A, KIF20A, ALDOC, WDHD1, DNMT3B, FZD7, PBK, MCM7, CDT1, TGFBI,
ASS1, COL1A1, NEK2, PLK1, KIF15, MELTF, DLL1, ASPM, PFKFB3, HES1, PKN1, SPAG5, PFKP, SYT7, FSCN1, SERPINH1, COL18A1, ITM2C, GADD45G, CDCA5, CEP55, SULF2, MYCN, NUSAP1, TRIB2,
KDM5B, CTDSP2, DLGAP5, BHLHE40, EPHA2, SACK1D, GSE1, BIRC5, VIM, SLC2A1, KIF22, UBE2T, KIF23, PKM, H2AX, IGFBP2, POLR2D, ANLN, TTK, PTP4A3, MDK, CRABP2, FANCA, STC2, LFNG,
ID2, HSPB1, SERPINB8, ASF1B, SOAT2, NCAM1, CCND1, FASN, CACNA1A, FKBP5, GDF15, RHBDL3, IGF2BP1, IGFBP3, SOX2, MTHFD2, CCNB1, HMGB2, TGIF1, VLDLR, NCAPH, GPC1, SLC7A5, BTG2, SPC24,
FOXM1, EPHB2, DDAH2, NOTCH3, IGF2BP3, DUSP6, LDHA, EGLN3, TLE2, CDK1, TUBA4A, ESPL1, SALL4, PHGDH, E2F2, NRP2, DPYSL2, APOE, HOOK2, FADS2, GINS2, UBE2C, NR4A1, CSRP2, NUF2,
DDIT4, TPX2, PRC1, HELLS, AHNAK, PRNP, MT2A, DBN1, SLC16A3, TOP2A, RRM2, MELK, GJA1, INSIG1, TUBB3, MFAP2, CDH2, LGALS1, EGR1, NCAPG, ZIC2, MAD2L1, FBLN1, RBP1, MCM6,
MYC, PHLDA1, NPPC, ECT2, ENO2, CDCA7, DDR2, MYBL2, CDKN1C, CDC25A, CBX2, FADS1, PRKCSH, CCNB2, AGRN, IGFBP5, GADD45B, CELSR1, MKI67, JUNB, HES6, CRABP1, MCM4, MCM10, LRP8,
ID3, PGF, MCM2, TET1, SLC2A3, AURKA, CXXC5, PDPK1, KIF2C, ADM, PIM1, NGFR, BCAT1, DHRS3, MCAM, PTPRS, DTL, CDC20, NCOA3, TIMELESS, KIF1A, MXI1, VEGFA, FZD9
